Factor: MUC22 (mucin 22) (part 1 of 3)
Species: Homo sapiens
Database: GTRD 20.06
Method: at least one ChIP-seq meta-cluster of the factor in the promoter, -1000 to +100 bp from the transcription start site

Bound genes (7456):
A1BG, A1BG-AS1, AAAS, AAGAB, AAK1, AAMP, AANAT, AARS1, AASDHPPT, AATF, ABAT, ABCA11P, ABCA17P, ABCA2, ABCA3, ABCA5, ABCA7, ABCB10, ABCB8, ABCB9, ABCD1, ABCD3, ABCD4, ABCE1, ABCF1,
ABCF2, ABCF3, ABHD11, ABHD12, ABHD14B, ABHD16A, ABHD17A, ABHD17B, ABHD18, ABHD2, ABHD3, ABHD5, ABHD8, ABITRAM, ABLIM2, ABRAXAS1, ABT1, ABTB2, AC002310.2, AC002310.4, AC002470.1, AC003070.1, AC003101.2, AC004156.1, AC004233.2,
AC004528.2, AC004637.1, AC004771.4, AC004839.2, AC004895.1, AC005229.4, AC005256.1, AC005288.1, AC005332.1, AC005342.1, AC005523.1, AC005696.1, AC005759.1, AC005786.2, AC005920.1, AC006116.9, AC006238.1, AC006449.6, AC007029.1, AC007405.3, AC007663.3, AC007834.1, AC007881.3, AC008406.3, AC008734.2,
AC008735.2, AC008738.1, AC008750.5, AC008764.7, AC008897.2, AC009065.6, AC009126.1, AC009133.2, AC009133.4, AC009309.1, AC009570.1, AC009961.1, AC010198.1, AC010271.2, AC010319.3, AC010327.5, AC010336.1, AC010336.3, AC010487.3, AC010504.1, AC010654.1, AC010761.6, AC011445.2, AC011466.1, AC011468.5,
AC011498.1, AC012313.7, AC012313.9, AC012358.3, AC012615.1, AC013394.1, AC013565.3, AC015795.1, AC016027.1, AC016257.1, AC016773.1, AC017083.1, AC020765.2, AC020922.4, AC021016.3, AC022007.1, AC022098.4, AC022154.1, AC022364.1, AC024575.1, AC026202.2, AC026458.2, AC026471.1, AC026691.1, AC027031.2,
AC027307.1, AC027644.3, AC063976.1, AC064801.1, AC064836.3, AC067750.1, AC067930.1, AC068418.1, AC068473.5, AC068724.1, AC069185.1, AC069213.1, AC073314.1, AC073389.1, AC073957.1, AC074032.1, AC079305.1, AC079305.3, AC079447.1, AC080013.5, AC083843.2, AC083880.1, AC084018.1, AC084018.2, AC084082.1,
AC084125.1, AC087190.2, AC087239.1, AC087752.3, AC090115.1, AC090360.1, AC090607.5, AC090826.2, AC091045.1, AC091212.1, AC091965.1, AC092143.2, AC092720.1, AC092944.1, AC093503.1, AC093512.1, AC093904.1, AC096649.1, AC096920.1, AC098934.4, AC099508.1, AC100778.3, AC100835.1, AC103724.3, AC104123.1,
AC104187.1, AC104564.3, AC105137.2, AC105219.2, AC105935.1, AC106028.2, AC110285.6, AC110769.2, AC112220.2, AC114489.1, AC114956.1, AC116036.2, AC117394.2, AC120024.1, AC126175.2, AC127002.2, AC131212.1, AC132872.1, AC133550.3, AC133552.5, AC133919.1, AC133919.2, AC134043.2, AC134682.1, AC134772.1,
AC135048.3, AC135050.5, AC137590.2, AC138466.1, AC144831.1, AC145124.1, AC145207.1, AC147067.1, AC231533.1, AC233280.1, AC233992.3, AC242426.2, AC242426.3, AC243585.2, AC245060.2, ACAA1, ACACA, ACACB, ACAD10, ACAD8, ACAD9, ACADM, ACADS, ACAP2, ACAP3,
ACAT1, ACAT2, ACBD5, ACCS, ACD, ACER2, ACER3, ACHE, ACIN1, ACKR2, ACLY, ACO1, ACOT13, ACOT9, ACOX1, ACOX3, ACSL3, ACSL4, ACSL6, ACSS2, ACTB, ACTG1, ACTG1P25, ACTL6A, ACTL6B,
ACTN1, ACTN1-DT, ACTN3, ACTN4, ACTR10, ACTR1B, ACTR3, ACTR3C, ACTR5, ACVR1, ACVR1B, ACVR2B, ACY1, ACYP1, AD000671.3, ADAD2, ADAD2-AS1, ADAM10, ADAM15, ADAM17, ADAM9, ADAMTS10, ADAMTS3, ADAMTS7, ADAMTSL2,
ADAMTSL5, ADAP1, ADAT2, ADAT3, ADCK5, ADCY10P1, ADCY9, ADD1, ADD3, ADGRB3, ADGRE3, ADGRF3, ADGRL1-AS1, ADGRV1, ADIPOR1, ADISSP, ADK, ADPRM, ADRM1, ADSS2, AEBP1, AEN, AF111167.1, AF129408.1, AFAP1,
AFDN, AFF1, AFF4, AFF4-DT, AFG3L2, AFMID, AGAP3, AGBL3, AGBL5, AGFG2, AGL, AGO1, AGO2, AGO3, AGPAT2, AGPS, AGPS-DT, AGRN, AGTPBP1, AHCY, AHCYL1, AHCYL2, AHDC1, AHI1, AHI1-DT,
AHNAK2, AHSA2P, AIFM1, AIG1, AIP, AIRIM, AK2, AK3, AK7, AK9, AKAP1, AKAP1-DT, AKAP8, AKAP8L, AKAP9, AKIRIN1, AKR1D1, AKR7A2, AKT1S1, AKT2, AKTIP, AL020996.1, AL020997.2, AL021878.2, AL022157.1,
AL023803.3, AL031432.3, AL031665.2, AL033528.2, AL080276.2, AL109945.1, AL118558.3, AL135905.1, AL137009.1, AL137856.1, AL138762.1, AL138831.1, AL138831.2, AL138895.1, AL139035.1, AL139246.5, AL139286.2, AL139412.1, AL158152.2, AL158835.2, AL160291.1, AL160313.1, AL160408.4, AL161785.3, AL161937.1,
AL162231.2, AL162311.3, AL353708.1, AL353801.3, AL353803.4, AL355001.2, AL356441.1, AL357314.1, AL358472.4, AL358473.1, AL359710.1, AL359878.1, AL360268.1, AL365436.2, AL442128.2, AL449266.1, AL513320.1, AL513327.1, AL590787.1, AL596094.1, AL627171.1, AL731577.2, ALAD, ALDH18A1, ALDH1A2,
ALDH1B1, ALDH3B1, ALDH3B2, ALDH4A1, ALDH6A1, ALDH9A1, ALDOA, ALDOC, ALG1, ALG12, ALG3, ALG6, ALK, ALKBH4, ALKBH6, ALKBH7, ALMS1, ALS2CL, ALYREF, AMACR, AMD1, AMFR, AMMECR1, AMN1, AMN1-AS1,
AMPD3, AMZ2, AMZ2P1, ANAPC10, ANAPC11, ANAPC16, ANAPC2, ANAPC4, ANAPC5, ANGPTL6, ANK1, ANKHD1, ANKHD1-DT, ANKHD1-EIF4EBP3, ANKLE2, ANKMY2, ANKRA2, ANKRD10, ANKRD11, ANKRD12, ANKRD13D, ANKRD16, ANKRD17, ANKRD17-DT, ANKRD23,
ANKRD27, ANKRD28, ANKRD31, ANKRD34A, ANKRD37, ANKRD39, ANKRD46, ANKRD50, ANKRD52, ANKRD9, ANKS3, ANKS6, ANLN, ANO10, ANP32B, ANP32E, ANPEP, ANTKMT, ANXA11, ANXA2, ANXA4, ANXA5, ANXA7, AOPEP, AP000350.5,
AP000547.3, AP000781.1, AP000894.4, AP000936.1, AP001062.2, AP001107.3, AP001160.2, AP001412.1, AP001437.1, AP001505.1, AP003068.1, AP003419.2, AP005329.3, AP1AR, AP1B1, AP1M1, AP1S1, AP1S2, AP2A1, AP2A2, AP2B1, AP2M1, AP3B1, AP3D1, AP3M2,
AP3S2, AP4B1, AP4M1, AP4S1, APAF1, APBA3, APC, APC2, APEH, APEX1, APH1A, APIP, APLP1, APLP2, APMAP, APOBEC3C, APOBEC3D, APOL4, APPL1, APPL2, APTR, APTX, AQP11, AQR, ARAP1,
ARAP3, ARC, ARF1, ARF4, ARF5, ARF6, ARFGAP1, ARFGAP2, ARFGAP3, ARFGEF1, ARFGEF1-DT, ARFGEF2, ARFIP1, ARFIP2, ARFRP1, ARG2, ARHGAP11B-DT, ARHGAP12, ARHGAP17, ARHGAP18, ARHGAP22, ARHGAP24, ARHGAP26, ARHGAP27, ARHGAP28,
ARHGAP33, ARHGAP4, ARHGAP45, ARHGAP5, ARHGEF1, ARHGEF11, ARHGEF16, ARHGEF18, ARHGEF19, ARHGEF37, ARID1A, ARID1B, ARID2, ARID3B, ARID5A, ARIH1, ARIH2, ARL13B, ARL14EP, ARL16, ARL2, ARL2-SNX15, ARL2BP, ARL3, ARL4A,
ARL5A, ARL6IP1, ARL6IP6, ARL8B, ARMC10, ARMC2, ARMC5, ARMC6, ARNT, ARPC1A, ARPC5, ARPC5L, ARRB2, ARRDC1, ARRDC1-AS1, ARRDC3, ARRDC4, ARSA, ART5, ARV1, ARVCF, ASAH1, ASAP3, ASB13, ASB16-AS1,
ASB6, ASB7, ASB8, ASCC1, ASCC2, ASF1A, ASF1B, ASH2L, ASL, ASNS, ASNSD1, ASPH, ASPSCR1, ASTN2, ASXL1, ASXL2, ATAD2, ATAD2B, ATAD3A, ATAD3B, ATF2, ATF3, ATF5, ATF6B, ATF7,
ATF7-NPFF, ATF7IP2, ATG10, ATG13, ATG16L2, ATG2A, ATG4A, ATG4D, ATG5, ATG7, ATIC, ATL1, ATL3, ATM, ATMIN, ATOSB, ATOX1, ATP11A, ATP11B, ATP13A1, ATP13A2, ATP13A3, ATP13A4, ATP1A1, ATP1A1-AS1,
ATP1B1, ATP1B2, ATP1B3, ATP23, ATP2A1, ATP2A1-AS1, ATP2A2, ATP2A3, ATP2B1, ATP2B4, ATP2C1, ATP5F1C, ATP5F1D, ATP5F1E, ATP5IF1, ATP5MC1, ATP5MC2, ATP5MC3, ATP5ME, ATP5MF, ATP5MF-PTCD1, ATP5MK, ATP5PD, ATP5PF, ATP5PO,
ATP6AP1, ATP6AP1-DT, ATP6V0A1, ATP6V0A2, ATP6V0C, ATP6V0E1, ATP6V0E2, ATP6V0E2-AS1, ATP6V1B2, ATP6V1E1, ATP6V1E2, ATP6V1F, ATP6V1G1, ATP8A1, ATP8B3, ATP9B, ATPAF1, ATPAF2, ATR, ATRAID, ATRN, ATXN1L, ATXN7L1, ATXN7L3, AUH,
AUNIP, AUP1, AURKA, AURKAIP1, AVL9, AVPI1, AXDND1, AXIN1, AZI2, AZIN1, AZIN2, B3GALNT2, B3GALT4, B3GALT6, B3GALT9, B3GAT3, B3GNT8, B4GALT1, B4GALT4, B9D1, BABAM2, BACC1, BAD, BAG1, BAG3,
BAG6, BAHCC1, BAHD1, BAIAP2, BAIAP2-DT, BAIAP2L1, BAIAP3, BAK1, BAMBI, BANP, BARD1, BAX, BAZ1B, BAZ2A, BBC3, BBIP1, BBLN, BBOF1, BBS12, BBS5, BBS7, BBS7-DT, BBS9, BCAN-AS2, BCAP29,
BCAP31, BCAR1, BCAS3, BCAT2, BCDIN3D-AS1, BCKDHA, BCKDHB, BCL10, BCL2L1, BCL2L11, BCL2L12, BCL2L13, BCL3, BCL7B, BCL7C, BCL9, BCL9L, BCLAF1, BCORL1, BCR, BCRP2, BCRP8, BECN1, BEND3, BEND6,
BET1L, BFAR, BFSP1, BHLHE40, BHLHE40-AS1, BICD1, BICD2, BICDL1, BICRA, BICRA-AS2, BICRAL, BIN1, BIRC2, BIRC6, BLM, BLMH, BLOC1S3, BLOC1S5, BLOC1S5-TXNDC5, BLTP2, BLTP3A, BLTP3B, BLTP3B-DT, BLVRA, BLVRB,
BMERB1, BMF, BMI1, BMP2K, BMP2K-DT, BMP6, BMPR1A, BMPR2, BNIP2, BNIP3, BNIP3L, BOD1L1, BOLA3, BOLA3-DT, BOP1, BORA, BORCS5, BORCS8, BPGM, BRAP, BRAT1, BRCA1, BRCC3, BRD2, BRD3,
BRD3OS, BRD7, BRF1, BRF2, BRI3, BRIX1, BRK1, BRME1, BRMS1, BRMS1L, BROX, BRPF1, BRPF3, BRSK2, BSDC1, BSG, BSN, BSN-DT, BTBD1, BTBD10, BTBD2, BTBD7, BTD, BTF3, BTF3L4,
BTG1, BTG2, BTG2-DT, BTG3, BTK, BUB1, BUB3, BUD31, BX284668.6, BX323046.1, BZW2, C10orf88, C11orf21, C11orf24, C11orf68, C11orf71, C11orf91, C14orf119, C14orf93, C15orf40, C16orf95, C16orf95-DT, C17orf100, C17orf114, C17orf58,
C17orf67, C17orf75, C18orf32, C18orf54, C19orf25, C19orf38, C19orf44, C19orf47, C19orf48P, C19orf73, C19orf81, C1GALT1, C1GALT1C1, C1orf122, C1orf159, C1orf167, C1orf174, C1orf35, C1orf50, C1orf74, C1QL1, C1QTNF6, C21orf58, C22orf39, C2CD2,
C2CD2L, C2CD3, C2orf15, C2orf42, C2orf76, C2orf92, C3, C3orf86P, C4orf33, C4orf36, C4orf46, C5orf15, C5orf24, C5orf34, C6orf120, C6orf47, C6orf62, C6orf89, C7orf25, C8G, C8orf44, C8orf76, C8orf88, C9orf43, C9orf78,
C9orf85, CA11, CA13, CA5B, CA8, CAB39, CAB39L, CABIN1, CABLES2, CACFD1, CACNA1B, CACNA1G, CACTIN, CACUL1, CAD, CALCOCO1, CALM1, CALM3, CALR, CALR3, CALU, CAMK2G, CAMKK1, CAMKK2, CAMLG,
CAMSAP1, CAMTA1, CAND2, CANX, CAP1, CAPN1, CAPN1-AS1, CAPN10, CAPN10-DT, CAPN15, CAPN5, CAPN7, CAPNS1, CAPRIN1, CAPRIN2, CAPZA1, CAPZA2, CAPZB, CARD19, CARD8, CARHSP1, CARHSP1-DT, CARM1, CARMIL2, CARNMT1,
CARS1, CARS2, CASC3, CASK, CASKIN2, CASP2, CASP3, CASP9, CAST, CASTOR1, CASTOR3P, CASZ1, CAT, CATSPER2P1, CATSPERD, CATSPERG, CAV1, CBFA2T2, CBFA2T3, CBLB, CBLL1, CBLL1-AS1, CBLN1, CBR1, CBR3-AS1,
CBR4, CBX1, CBX3, CBX3P2, CBX4, CBX5, CBX6, CBX8, CC2D1A, CC2D1B, CCAR1, CCDC107, CCDC116, CCDC12, CCDC125, CCDC126, CCDC127, CCDC137, CCDC138, CCDC14, CCDC146, CCDC148, CCDC15, CCDC150, CCDC159,
CCDC163, CCDC167, CCDC18, CCDC183, CCDC186, CCDC188, CCDC24, CCDC25, CCDC32, CCDC34, CCDC47, CCDC51, CCDC6, CCDC61, CCDC71L, CCDC78, CCDC8, CCDC82, CCDC83, CCDC85C, CCDC86, CCDC87, CCDC88A, CCDC88B, CCDC9,
CCDC90B, CCDC91, CCDC92, CCHCR1, CCM2, CCNB1, CCND3, CCNDBP1, CCNE1, CCNE2, CCNF, CCNG1, CCNG2, CCNH, CCNJ, CCNK, CCNL1, CCNL2, CCNQ, CCNT1, CCNT2, CCNYL1, CCPG1, CCS, CCSAP,
CCSER2, CCT2, CCT6A, CCT6P1, CCT6P3, CCT7, CCT8, CD164L2, CD19, CD2BP2, CD46, CD46P1, CD47, CD55, CD58, CD59, CD63, CD63-AS1, CD82, CD99L2, CDAN1, CDC14A, CDC20, CDC20-DT, CDC25A,
CDC25C, CDC26, CDC27, CDC34, CDC37, CDC37L1, CDC37L1-DT, CDC42, CDC42BPA, CDC42BPB, CDC42EP2, CDC42EP4, CDC42SE1, CDC42SE2, CDC45, CDC6, CDC73, CDCA2, CDCA3, CDCA8, CDH13-AS2, CDH15, CDH24, CDHR2, CDHR3,
CDIPT, CDIPTOSP, CDK1, CDK10, CDK11A, CDK13, CDK16, CDK19, CDK2, CDK2AP2, CDK4, CDK5, CDK5R1, CDK5RAP3, CDK6, CDKL3, CDKN1A, CDKN1C, CDKN2AIP, CDKN2C, CDKN2D, CDKN3, CDNF, CDON, CDPF1,
CDR2, CDR2-DT, CDRT15P3, CDS1, CDT1, CDV3, CDYL, CDYL-AS1, CEBPG, CELF1, CEMP1, CENATAC, CENPC, CENPI, CENPK, CENPM, CENPO, CENPQ, CENPS, CENPS-CORT, CENPT, CENPU, CENPX, CEP104, CEP120,
CEP131, CEP152, CEP164, CEP170, CEP19, CEP192, CEP20, CEP250, CEP290, CEP295, CEP350, CEP43, CEP55, CEP57, CEP57L1, CEP68, CEP70, CEP72, CEP76, CEP83, CEP83-DT, CEP85, CEP89, CEP95, CEPT1,
CERS5, CERT1, CETN2, CFAP119, CFAP184, CFAP20, CFAP210, CFAP410, CFAP58, CFAP58-DT, CFAP68, CFAP97, CFL1, CGB2, CGRRF1, CHAF1A, CHAF1B, CHAMP1, CHCHD1, CHCHD2, CHCHD3, CHCHD4, CHCHD6, CHCHD7, CHCT1,
CHD1L, CHD2, CHD6, CHD7, CHD8, CHD9, CHFR, CHIC2, CHID1, CHKA, CHKB, CHKB-CPT1B, CHKB-DT, CHLSN, CHML, CHMP1A, CHMP1B, CHMP4A, CHMP4B, CHMP5, CHP1, CHPF, CHPT1, CHRAC1, CHRNA4,
CHRNA5, CHROMR, CHST11, CHST12, CHTF18, CHTOP, CHURC1, CHURC1-FNTB, CIAO1, CIAPIN1, CIB1, CIC, CILK1, CIPC, CIRBP, CISD1, CISD2, CISD3, CISH, CIT, CITED4, CKAP2L, CKAP5, CKB, CKLF,
CKLF-CMTM1, CKM, CKS2, CLASP2, CLBA1, CLCC1, CLCN3, CLCN5, CLCN6, CLCNKB, CLDN12, CLDN14-AS1, CLDN23, CLDN6, CLDND1, CLEC16A, CLIC1, CLIC4, CLIP2, CLK2, CLK3, CLK4, CLN5, CLN8, CLN8-AS1,
CLOCK, CLP1, CLPP, CLPTM1, CLPX, CLSPN, CLTA, CLTB, CLUH, CLUL1, CMAS, CMC1, CMC2, CMC4, CMIP, CMTM4, CMTR1, CMTR2, CNBD2, CNBP, CNDP2, CNEP1R1, CNGA4, CNIH1, CNNM2,
CNNM3, CNOT1, CNOT10, CNOT11, CNOT12, CNOT3, CNOT4, CNOT6, CNOT6L, CNOT8, CNOT9, CNPY2, CNPY3, CNST, CNTD1, CNTROB, COA3, COA4, COA5, COA7, COG2, COL6A4P1, COLEC11, COLGALT1, COMMD3,
COMMD3-BMI1, COMTD1, COPA, COPB1, COPB2, COPB2-DT, COPS4, COPS5, COPS7A, COPS8, COPS8-DT, COPZ1, COQ10B, COQ8A, COQ8B, COQ9, CORO1A, CORO1C, CORO2A, CORO7, CORO7-PAM16, COTL1, COX14, COX18, COX19,
COX20, COX4I1, COX5A, COX5B, COX6A1, COX6B1, COX7A2L, COXFA4, CPAP, CPD, CPEB2, CPEB2-DT, CPEB3, CPEB4, CPLANE2, CPOX, CPQ, CPSF1, CPSF3, CPSF4, CPSF6, CPT2, CPTP, CR1L, CRACR2B,
CRAMP1, CRAT, CRBN, CREB1, CREB3L2, CREBBP, CREBRF, CREG1, CRELD1, CRELD2, CRIPT, CRISPLD2, CRK, CRKL, CRLF1, CRLF3, CRLS1, CROCCP2, CROCCP3, CROT, CRTAP, CRTC1, CRTC2, CRTC3-AS1, CRY1,
CRY2, CRYBG2, CRYBG3, CRYZL1, CS, CSAD, CSDE1, CSE1L, CSE1L-DT, CSGALNACT2, CSGALNACT2-DT, CSNK1A1, CSNK1E, CSNK1G1, CSNK1G2, CSNK1G2-AS1, CSNK2A1, CSNK2A2, CSNK2B, CSPG5, CSPP1, CSRNP1, CSRNP2, CSRP2, CSTB,
CSTF1, CT55, CTBP1, CTBP1-DT, CTC1, CTCF, CTDNEP1, CTDP1, CTDSP1, CTDSPL2, CTH, CTNNA2, CTNNAL1, CTNNBIP1, CTNNBL1, CTNS, CTPS1, CTSB, CTSH, CTSV, CTTN, CTTNBP2NL, CTU2, CUL1, CUL3,
CUL5, CUL7, CUL9, CUTA, CUX1, CXCL2, CXorf38, CYB5A, CYB5D1, CYB5D2, CYB5R4, CYBA, CYBC1, CYBRD1, CYC1, CYCS, CYLD, CYP20A1, CYP2R1, CYP46A1, CYP4F3, CYREN, CYRIB, CYSTM1, CYTH1,
CYTH2, CYTH3, CZIB, CZIB-DT, D2HGDH, DAAM1, DAB1, DACT3, DACT3-AS1, DAG1, DALRD3, DANCR, DAXX, DAZAP1, DBF4, DBI, DBIL5P, DBNL, DBP, DBT, DCAF11, DCAF12, DCAF15, DCAF16, DCAF17,
DCAF4, DCAF5, DCAF6, DCAKD, DCBLD2, DCK, DCLRE1B, DCP1B, DCP2, DCPH1, DCTN2, DCTN5, DCTPP1, DCUN1D1, DCUN1D2, DCUN1D4, DCUN1D5, DCXR, DCXR-DT, DDA1, DDB1, DDI2, DDIT3, DDIT4, DDOST,
DDX10, DDX11L17, DDX19A, DDX19A-DT, DDX19B, DDX23, DDX39B, DDX39B-AS1, DDX41, DDX42, DDX46, DDX5, DDX51, DDX56, DDX59, DDX59-AS1, DEAF1, DECR2, DEDD, DEDD2, DEF6, DEGS1, DEK, DENND1A, DENND2A,
DENND2C, DENND3, DENND3-AS1, DENND4A, DENND4B, DENND6A, DENND6A-DT, DENR, DEPDC1, DEPDC5, DEPTOR, DERL3, DESI1, DESI2, DET1, DEXI, DFFB, DGAT1, DGAT2, DGAT2-DT, DGCR2, DGCR5-1, DGCR6L, DGCR8, DGKA,
DGKE, DGKQ, DGKZ, DGLUCY, DGUOK, DHCR24, DHCR7, DHCR7-DT, DHDDS, DHDH, DHFR, DHODH, DHRS11, DHRS12, DHRS13, DHRS7, DHTKD1, DHX30, DHX34, DHX35, DHX38, DHX58, DHX9, DIABLO, DIAPH1,
DIAPH3, DICER1, DICER1-AS1, DIDO1, DIMT1, DIP2A, DIPK1A, DIS3, DIS3L, DIS3L-AS1, DIXDC1, DKC1, DKFZP434A062, DKKL1, DLAT, DLC1, DLD, DLG2, DLG3, DLG4, DLGAP1-AS6, DLGAP4, DLGAP4-AS1, DLL1, DLX1,
DMAC2, DMAC2L, DMTF1, DMTF1-AS1, DMWD, DMXL2, DNAAF1, DNAAF3, DNAAF5, DNAAF8, DNAH14, DNAI1, DNAI4, DNAJA1, DNAJB1, DNAJB11, DNAJB14, DNAJB2, DNAJB5, DNAJB5-DT, DNAJB9, DNAJC1, DNAJC11, DNAJC14, DNAJC16,
DNAJC17, DNAJC21, DNAJC25, DNAJC25-GNG10, DNAJC27, DNAJC27-AS1, DNAJC3, DNAJC3-DT, DNAJC4, DNAJC5, DNAJC6, DNAJC7, DNAJC9-AS1, DNAL4, DNASE1, DNASE1L1, DNLZ, DNM1, DNM1L, DNM3, DNMT1, DNMT3B, DNPEP, DNPEP-AS1, DOCK11,
DOCK2, DOCK4, DOHH, DOLPP1, DONSON, DOP1B, DOT1L, DPAGT1, DPF1, DPF2, DPF3, DPH2, DPH3, DPH7, DPM2, DPP3, DPP9, DPP9-AS1, DPY19L1, DPY19L3, DPY19L3-DT, DPY30, DRAM2, DRAP1, DRC10,
DRC9, DRG1, DSCR4, DSCR8, DSN1, DST, DSTN, DTD1, DTD2, DTL, DTNB, DTNBP1, DTWD1, DTWD2, DTYMK, DUS1L, DUS3L, DUSP1, DUSP10, DUSP11, DUSP12, DUSP14, DUSP16, DUSP18, DUSP23,
DUSP3, DUSP7, DUSP8, DVL1, DXO, DYNC1H1, DYNC1LI1, DYNC1LI2, DYNC1LI2-DT, DYNC2I1, DYNC2I2, DYNLL1, DYNLL2, DYNLL2-DT, DYNLT1, DYNLT2, DYNLT2B, DYNLT4, DYRK1A, DYRK1B, DYRK3, DYSF, E2F1, E2F3, E2F4,
E2F7, E2F8, E4F1, EAF2, EAPP, EARS2, EBAG9, EBF1, EBP, ECD, ECE1, ECE2, ECI1, ECI2, ECI2-DT, ECSIT, ECT2, EDEM1, EDEM2, EDEM3, EDF1, EDRF1, EDRF1-DT, EEA1, EEF1A1,
EEF1A1P23, EEF1AKMT2, EEF1B2, EEF1D, EEF1G, EEF2K, EEF2KMT, EEIG1, EEPD1, EFCAB11, EFCAB12, EFCAB13, EFCAB14, EFEMP2, EFHB, EFHC1, EFHD2, EFL1, EFNA1, EFNB2, EFR3B, EGLN2, EGR1, EHBP1, EHD1,
EHD4, EHHADH, EHMT1, EI24, EID1, EID2B, EIF1, EIF1AX, EIF1B, EIF2A, EIF2AK1, EIF2B1, EIF2B2, EIF2B3, EIF2B4, EIF2D, EIF2S2, EIF3D, EIF3G, EIF3J, EIF3J-DT, EIF3K, EIF3M, EIF4A1, EIF4A3,
EIF4B, EIF4E2, EIF4EBP2, EIF4EBP3, EIF4G1, EIF4G2, EIF4G3, EIF4H, EIF5, EIF5A, EIF5A2, EIF5B, EIPR1, ELAC1, ELAPOR2, ELAVL1, ELF2, ELK1, ELK4, ELL, ELL2, ELMO2, ELMOD2, ELMOD3, ELOC,
ELOF1, ELOVL1, ELOVL3, ELP1, ELP4, ELP5, ELP6, EMC1, EMC1-AS1, EMC10, EMC2, EMC3, EMC6, EMC8, EMC9, EMD, EME2, EML1, EML2, EML3, EML4, EML5, EML6, EMP3, ENDOD1,
ENDOG, ENGASE, ENHO, ENKUR, ENO1, ENO1-AS1, ENOPH1, ENOSF1, ENSA, ENSG00000004866, ENSG00000063587, ENSG00000064489, ENSG00000103200, ENSG00000105889, ENSG00000111671, ENSG00000111780, ENSG00000116957, ENSG00000120709, ENSG00000124224, ENSG00000124593, ENSG00000130703, ENSG00000140650, ENSG00000141979, ENSG00000144785, ENSG00000145979,
ENSG00000148362, ENSG00000151327, ENSG00000152926, ENSG00000156273, ENSG00000158169, ENSG00000159216, ENSG00000163156, ENSG00000163602, ENSG00000164053, ENSG00000166848, ENSG00000167774, ENSG00000169093, ENSG00000170919, ENSG00000171570, ENSG00000178636, ENSG00000178882, ENSG00000182912, ENSG00000186184, ENSG00000186301, ENSG00000186448, ENSG00000188223, ENSG00000196605, ENSG00000196741, ENSG00000196951, ENSG00000197912,
ENSG00000197943, ENSG00000198106, ENSG00000198948, ENSG00000200084, ENSG00000203546, ENSG00000203761, ENSG00000203804, ENSG00000204060, ENSG00000204685, ENSG00000205534, ENSG00000206145, ENSG00000213160, ENSG00000213904, ENSG00000214347, ENSG00000214439, ENSG00000214796, ENSG00000215154, ENSG00000215156, ENSG00000215158, ENSG00000215447, ENSG00000215464, ENSG00000215838, ENSG00000215878, ENSG00000216775, ENSG00000217801,
ENSG00000223473, ENSG00000223475, ENSG00000223478, ENSG00000223653, ENSG00000223725, ENSG00000223734, ENSG00000223797, ENSG00000224032, ENSG00000224043, ENSG00000224086, ENSG00000224358, ENSG00000224418, ENSG00000224441, ENSG00000224467, ENSG00000224647, ENSG00000224786, ENSG00000224897, ENSG00000224988, ENSG00000225138, ENSG00000225173, ENSG00000225506, ENSG00000225880, ENSG00000225969, ENSG00000225981, ENSG00000226212,
ENSG00000226419, ENSG00000226445, ENSG00000226853, ENSG00000226912, ENSG00000226944, ENSG00000227398, ENSG00000227543, ENSG00000227671, ENSG00000227775, ENSG00000228015, ENSG00000228043, ENSG00000228175, ENSG00000228265, ENSG00000228288, ENSG00000228323, ENSG00000228327, ENSG00000228393, ENSG00000228404, ENSG00000228624, ENSG00000228782, ENSG00000228801, ENSG00000229388, ENSG00000229539, ENSG00000229582, ENSG00000229947,
ENSG00000230185, ENSG00000230530, ENSG00000230658, ENSG00000230910, ENSG00000230955, ENSG00000231188, ENSG00000231304, ENSG00000231584, ENSG00000231840, ENSG00000231856, ENSG00000231881, ENSG00000232065, ENSG00000232098, ENSG00000232202, ENSG00000232504, ENSG00000233058, ENSG00000233203, ENSG00000233246, ENSG00000233483, ENSG00000233509, ENSG00000233529, ENSG00000233825, ENSG00000234062, ENSG00000234350, ENSG00000234509,
ENSG00000235035, ENSG00000235079, ENSG00000235910, ENSG00000235944, ENSG00000235945, ENSG00000236008, ENSG00000236153, ENSG00000236200, ENSG00000236269, ENSG00000236514, ENSG00000236617, ENSG00000237276, ENSG00000237298, ENSG00000237436, ENSG00000237517, ENSG00000237643, ENSG00000237753, ENSG00000237945, ENSG00000238058, ENSG00000238123, ENSG00000238290, ENSG00000239523, ENSG00000239969, ENSG00000239985, ENSG00000240063,
ENSG00000240429, ENSG00000240790, ENSG00000242073, ENSG00000243024, ENSG00000243479, ENSG00000244036, ENSG00000244627, ENSG00000245281, ENSG00000245322, ENSG00000245552, ENSG00000245694, ENSG00000245750, ENSG00000245904, ENSG00000245958, ENSG00000246263, ENSG00000246877, ENSG00000246889, ENSG00000246982, ENSG00000247324, ENSG00000247735, ENSG00000248101, ENSG00000248275, ENSG00000248861, ENSG00000248884, ENSG00000248925,
ENSG00000249079, ENSG00000249141, ENSG00000249572, ENSG00000249650, ENSG00000249673, ENSG00000249846, ENSG00000250061, ENSG00000250222, ENSG00000250264, ENSG00000250600, ENSG00000250762, ENSG00000250900, ENSG00000250938, ENSG00000251161, ENSG00000251396, ENSG00000251445, ENSG00000251569, ENSG00000252211, ENSG00000253258, ENSG00000253320, ENSG00000253390, ENSG00000253603, ENSG00000253618, ENSG00000253695, ENSG00000253720,
ENSG00000253798, ENSG00000253917, ENSG00000254483, ENSG00000254678, ENSG00000254692, ENSG00000254732, ENSG00000254762, ENSG00000254791, ENSG00000254860, ENSG00000254979, ENSG00000255104, ENSG00000255121, ENSG00000255136, ENSG00000255139, ENSG00000255182, ENSG00000255198, ENSG00000255234, ENSG00000255236, ENSG00000255254, ENSG00000255292, ENSG00000255439, ENSG00000255513, ENSG00000255517, ENSG00000255663, ENSG00000255835,
ENSG00000256030, ENSG00000256377, ENSG00000256594, ENSG00000256632, ENSG00000256646, ENSG00000256825, ENSG00000256950, ENSG00000256966, ENSG00000257135, ENSG00000257221, ENSG00000257252, ENSG00000257303, ENSG00000257379, ENSG00000257433, ENSG00000257512, ENSG00000257681, ENSG00000258017, ENSG00000258072, ENSG00000258101, ENSG00000258256, ENSG00000258325, ENSG00000258384, ENSG00000258539, ENSG00000258655, ENSG00000258677,
ENSG00000258790, ENSG00000258924, ENSG00000258982, ENSG00000259053, ENSG00000259080, ENSG00000259164, ENSG00000259215, ENSG00000259251, ENSG00000259347, ENSG00000259475, ENSG00000259595, ENSG00000259685, ENSG00000259687, ENSG00000259755, ENSG00000259784, ENSG00000259788, ENSG00000259826, ENSG00000259943, ENSG00000260018, ENSG00000260081, ENSG00000260093, ENSG00000260213, ENSG00000260219, ENSG00000260233, ENSG00000260274,
ENSG00000260342, ENSG00000260352, ENSG00000260430, ENSG00000260519, ENSG00000260526, ENSG00000260565, ENSG00000260572, ENSG00000260608, ENSG00000260714, ENSG00000260735, ENSG00000260742, ENSG00000260774, ENSG00000260776, ENSG00000260778, ENSG00000260806, ENSG00000260874, ENSG00000260927, ENSG00000261029, ENSG00000261067, ENSG00000261071, ENSG00000261420, ENSG00000261423, ENSG00000261431, ENSG00000261575, ENSG00000261595,
ENSG00000261717, ENSG00000261884, ENSG00000262304, ENSG00000262481, ENSG00000262587, ENSG00000262879, ENSG00000263020, ENSG00000263063, ENSG00000263293, ENSG00000263884, ENSG00000264668, ENSG00000264772, ENSG00000264920, ENSG00000265008, ENSG00000265257, ENSG00000265342, ENSG00000266202, ENSG00000266441, ENSG00000266575, ENSG00000266824, ENSG00000266904, ENSG00000266913, ENSG00000266969, ENSG00000267001, ENSG00000267059
